Curated Gene Ontology annotations of one organism
Evidence codes: ISS sequence or structural similarity

host cell cytoplasm (cellular component, GO:0030430)
- US11 (RNA-binding protein): located in, ISS

Organism: Human alphaherpesvirus 1 strain MP
